Organism: Homo sapiens
Source: Harmonizome dataset TISSUES Text-mining Tissue Protein Expression Evidence Scores
Set type: tissue
Association: protein-tissue associations from automated text-mining of biomedical literature
Measurement: association by text-mining

Genes (318):
PMP22, MPZ, GAST, KRTAP4-3, GDAP1, KRT71, TYR, KRTAP6-1, KRT85, KRT74, KRTAP5-5, GJB1, KRT35, KRT73, PRX, MTMR2, KRT27, KRT31, KRT25, KRT81, NDRG1, KRT28, TH, GPRC5D, KRT86,
TYRP1, KRT15, ATP12A, ATP4A, KRT26, TCHH, SH3YL1, SBF2, CCPG1, HOXC12, EGR2, DSG4, KRT17, OR6Y1, DYNC2LI1, SST, CRP, KRT83, ANOS1, CALB2, WNT8A, TDP1, GPRC5C, PTCH1, S100B,
UMODL1, TAAR5, SFI1, KRT72, TAC1, KRT32, PDSS1, UBR1, PIK3CA, CTXN3, KRTDAP, DCT, KAZN, SOX10, NEFL, HSFX1, HSFX2, ARHGEF10, ACHE, ENO2, CYTIP, MLN, GAD2, CAT, FGF5,
OPN3, SCO2, ASL, SHD, NGF, INS, CALB1, SOD2, AMT, HIF3A, TGFB2, PLEKHM3, CAVIN1, FOS, GNGT2, MAG, CCK, CD79A, TCEA1, GPRC5B, EDC3, NPY, COL7A1, ALB, MITF,
HCCAT5, CHD7, BARX2, CALCA, PVALB, EHD2, PACSIN2, POMC, HERC2, KRT38, FLII, EDARADD, GCG, PMEL, NGFR, ARVCF, BBX, GPX1, HSPB8, CRYM, SYP, HMGN1, MGAM, KIFBP, DBH,
GFAP, PRB3, HOXC13, CREB3L4, KLF7, ZMPSTE24, RORA, VIP, LMNA, AJAP1, GPX5, UBR5, CHIT1, GPX4, SPTB, CRLF1, GAP43, TGM3, RAB40AL, ITSN1, CEBPZ, GPRC5A, DNTT, ADM, HLA-E,
LIF, POLG, LCT, AGAP2, ALK, STRBP, APTX, MMAA, ERCC3, GRP, SETX, AKAP13, CLDN2, SEMA3A, BEX2, FBN1, TRAPPC9, TNC, IVL, IL1A, TRPC4AP, RBFOX3, GAN, BEX1, TNF,
FGF1, LDLRAD4, DARS1, FGF2, IL1B, ZNF79, TREH, MFN2, APOB, FCF1, FBXL15, NT5E, NCAM1, UGT2A1, HLA-DQA1, HMGN2, FGF7, TAP1, CLDN1, BDNF, CLDN7, FLG, MAP2, THEM5, COG2,
CST7, GNRH1, GLB1, TGFB1, GP2, THAP1, RPL32, CST6, PGF, CTSV, IL6, REXO2, CD200, MGAT4C, BPIFA2, MATK, PGA3, PGA4, NF1, KRT6A, LMNB2, FGFR1, DPP6, MVD, NOTCH1,
APEX1, SLC2A1, GGT1, UBIAD1, SGK3, SHH, AR, NRTN, SDF4, AMY2A, IGLV3-9, ALPP, GSR, CENPF, CTPS1, INSL3, PLVAP, LGR5, PCNA, VEZF1, OR10K1, DPP9, MFF, ALOX5, CCND1,
RCOR1, TECR, SYN2, OTOF, WRNIP1, KIF1B, AXIN2, PTGES3, LRIG1, GGT2P, MEA1, MMP8, TRIM37, BSCL2, PKP1, ICAM5, RBBP9, DES, PIR, PPL, DDB2, TRPC7, NR2E3, DUOXA1, SMS,
ADGRL4, DNM2, COX8A, PROKR2, NEFM, NES, SLC12A6, SLC67A1, MAP4, PSPN, DPP8, TGFB3, ALPG, BRD4, TARS1, EMX1, MT3, ADH1A, GLUL, FAT1, RASA1, BCL2L1, RPIA, AKT1, BIRC2,
FRY, CSN1S1, PI3, TRPA1, GADD45A, PTGS2, VCAM1, NFE2L2, NQO1, CYB5A, PARP1, GOT1, STAT3, H2AX, RETN, ICAM1, XIAP, GOT2

Gene list: bulb
A resting stage of a plant (as the lily, onion, hyacinth, or tulip) that is usually formed underground and consists of a short stem base bearing one or more buds enclosed in overlapping membranous or fleshy leaves. (BRENDA Tissue and Enzyme Source Ontology, BTO_0000159)
